Gene set: TMEM209
Species: Homo sapiens
Database: Enrichr library huMAP
Set type: proteins that physically interact with the named protein or belong to its complex
Resource: http://proteincomplexes.org/

Genes (14):
NXF1 GLE1 NUP107 NDC1 NUP210 NUP153 RCC1 NUP205 NUP160 TMEM214 NUP35 SUMO1 NUP43 UBE2I
